Gene set: GOBP_DENDRITIC_CELL_ANTIGEN_PROCESSING_AND_PRESENTATION
Species: Mus musculus
Database: MSigDB 2026.2.Mm, GO biological process
Description: dendritic cell antigen processing and presentation
Exact source: GO:0002468

Members (17):
- Nod1 (nucleotide-binding oligomerization domain containing 1)
- Nod2 (nucleotide-binding oligomerization domain containing 2)
- Ccr7 (C-C motif chemokine receptor 7)
- Fcgr4 (Fc receptor, IgG, low affinity IV)
- Clec4a3 (C-type lectin domain family 4, member a3)
- Slc11a1 (solute carrier family 11 (proton-coupled divalent metal ion transporters), member 1)
- Clec4a1 (C-type lectin domain family 4, member a1)
- Mpeg1 (macrophage expressed gene 1)
- Ccl21a (C-C motif chemokine ligand 21 (serine))
- Cd68 (CD68 antigen)
- Clec4a2 (C-type lectin domain family 4, member a2)
- Fgl2 (fibrinogen-like protein 2)
- Thbs1 (thrombospondin 1)
- Washc1 (WASH complex subunit 1)
- Ccl19 (C-C motif chemokine ligand 19)
- Cd74 (CD74 antigen (invariant polypeptide of major histocompatibility complex, class II antigen-associated))
- Clec4a4 (C-type lectin domain family 4, member a4)
